Cockayne syndrome A
Danio rerio, Alliance of Genome Resources disease annotations

A Cockayne syndrome that has material basis in homozygous or compound heterozygous mutation in the gene encoding the group 8 excision repair cross-complementing protein on chromosome 5q11.

Identifier: DOID:0080907
Synonyms: Cockayne syndrome, classical; Cockayne syndrome type 1; Cockayne syndrome type A; CSA; group A Cockayne syndrome; Type I Cockayne Syndrome
Parent terms: is a Cockayne syndrome
Evidence codes: IEA electronic annotation

Associated genes (1):
- ercc8 (ERCC excision repair 8, CSA ubiquitin ligase complex subunit): implicated via orthology, IEA based on ERCC8 (Hsa)
